Organism: Dictyostelium discoideum
Source: Gene Ontology annotations
Aspect: molecular function
Evidence codes: IBA biological aspect of ancestor; IEA electronic annotation; ISS sequence or structural similarity

Genes annotated directly (5):
- DDB_G0278179 (DNAJ heat shock N-terminal domain-containing protein): enables, IEA; IBA
- DDB_G0282313 (heat shock protein DnaJ family protein): enables, IEA
- DDB_G0291568 (heat shock protein DnaJ family protein): enables, IEA
- ddj1 (heat shock protein): enables, IEA
- sti1 (stress-induced-phosphoprotein 1): enables, ISS

Genes annotated directly: enables, IBA (6):
- DDB_G0268848 (hypothetical protein)
- DDB_G0268850 (hypothetical protein)
- DDB_G0268852 (hypothetical protein)
- DDB_G0281775 (hypothetical protein)
- DDB_G0295729
- ttc4 (tetratricopeptide repeat domain 4)

GO term: Hsp70 protein binding
Binding to a Hsp70 protein, heat shock proteins around 70kDa in size.
Identifier: GO:0030544
Parent terms: is a heat shock protein binding; is a protein-folding chaperone binding
